Organism: Saccharomyces cerevisiae S288C
Source: Gene Ontology annotations
Aspect: cellular component
Evidence codes: IBA biological aspect of ancestor; IPI physical interaction

Genes annotated directly (3):
- RAD1 (ssDNA endodeoxyribonuclease RAD1): part of, IPI PMID:8621533; IPI with RAD10 PMID:8621533; IPI with RAD14 PMID:8621533; IBA
- RAD10 (DNA repair protein RAD10): part of, IPI PMID:8621533; IPI with RAD14 PMID:8621533; IPI with RAD1 PMID:8621533
- RAD14 (DNA repair protein RAD14): part of, IPI PMID:8621533; IPI with RAD10 PMID:8621533; IPI with RAD1 PMID:8621533; IBA

GO term: nucleotide-excision repair factor 1 complex
One of several protein complexes involved in nucleotide-excision repair; possesses DNA damage recognition and endodeoxynuclease activities. In S. cerevisiae, it is composed of Rad1p, Rad10p, and Rad14p; in human the subunits are ERCC4/XPF, ERCC1 and XPA, respectively.
Identifier: GO:0000110
Synonyms: NEF1 complex; XPA-ERCC1-ERCC4 complex
Parent terms: is a nucleotide-excision repair complex
